Extracellular signal-regulated kinase 2 (ERK2)
Therapeutic Target Database, clinical trial target

Gene: MAPK1
Synonyms: PRKM2; PRKM1; P42-MAPK; P42 Mitogen-activated protein kinase; Mitogen-activated protein kinase 2; Mitogen-activated protein kinase 1; MAPK 2; MAPK 1; MAP kinase isoform p42; MAP kinase 2; MAP kinase 1; ERT1; ERK-2
Class: Kinase
EC number: EC 2.7.11.24
Function: MAPK1/ERK2 and MAPK3/ERK1 are the 2 MAPKs which play an important role in the MAPK/ERK cascade. They participate also in a signaling cascade initiated by activated KIT and KITLG/SCF. Depending on the cellular context, the MAPK/ERK cascade mediates diverse biological functions such as cell growth, adhesion, survival and differentiation through the regulation of transcription, translation, cytoskeletal rearrangements. The MAPK/ERK cascade plays also a role in initiation and regulation of meiosis, mitosis, and postmitotic functions in differentiated cells by phosphorylating a number of transcription factors. About 160 substrates have already been discovered for ERKs. Many of these substrates are localized in the nucleus, and seem to participate in the regulation of transcription upon stimulation. However, other substrates are found in the cytosol as well as in other cellular organelles, and those are responsible for processes such as translation, mitosis and apoptosis. Moreover, the MAPK/ERK cascade is also involved in the regulation of the endosomal dynamics, including lysosome processing and endosome cycling through the perinuclear recycling compartment (PNRC); as well as in the fragmentation of the Golgi apparatus during mitosis. The substrates include transcription factors (such as ATF2, BCL6, ELK1, ERF, FOS, HSF4 or SPZ1), cytoskeletal elements (such as CANX, CTTN, GJA1, MAP2, MAPT, PXN, SORBS3 or STMN1), regulators of apoptosis (such as BAD, BTG2, CASP9, DAPK1, IER3, MCL1 or PPARG), regulators of translation (such as EIF4EBP1) and a variety of other signaling-related molecules (like ARHGEF2, DCC, FRS2 or GRB10). Protein kinases (such as RAF1, RPS6KA1/RSK1, RPS6KA3/RSK2, RPS6KA2/RSK3, RPS6KA6/RSK4, SYK, MKNK1/MNK1, MKNK2/MNK2, RPS6KA5/MSK1, RPS6KA4/MSK2, MAPKAPK3 or MAPKAPK5) and phosphatases (such as DUSP1, DUSP4, DUSP6 or DUSP16) are other substrates which enable the propagation the MAPK/ERK signal to additional cytosolic and nuclear targets, thereby extending the specificity of the cascade. Mediates phosphorylation of TPR in respons to EGF stimulation. May play a role in the spindle assembly checkpoint. Phosphorylates PML and promotes its interaction with PIN1, leading to PML degradation. Phosphorylates CDK2AP2. Serine/threonine kinase which acts as an essential component of the MAP kinase signal transduction pathway.

Drugs by highest clinical status
Phase 2: BVD-523 (modulator)
Phase 1/2: HH2710; ASTX029
Phase 1: LY3214996 (inhibitor); VAN-10-4-eluting stent (inhibitor); GDC-0994 (modulator); JSI-1187
Patented: CHIR-99021 (inhibitor)
Preclinical: COR-D
Terminated: SB220025 (inhibitor)
Investigative: AEZS-131 (inhibitor); SCH772984 (inhibitor); ERK inhibitor III (inhibitor); (4-Fluoro-phenyl)-(9-methyl-9H-purin-6-yl)-amine (inhibitor); FR-180204 (inhibitor); DEBROMOHYMENIALDISINE (inhibitor); Phosphonothreonine (inhibitor); KT-5720 (inhibitor); Ro31-8220 (inhibitor); Ro-4396686 (inhibitor); BMS-536924 (inhibitor); KN-62 (inhibitor); CI-1040 (inhibitor); 4,5,6,7-tetrabromo-1H-benzo[d][1,2,3]triazole (inhibitor); 4-[(3,5-diamino-1H-pyrazol-4-yl)diazenyl]phenol (inhibitor); Bisindolylmaleimide-I (inhibitor); RO-316233 (inhibitor)
